# GOCC_SIGNALING_RECEPTOR_COMPLEX

Organism: Homo sapiens
Source: MSigDB 2026.2.Hs, GO cellular component

signaling receptor complex

Members (489):
IL33, OLFM3, PPARG, GABRE, TLR1, BMPR2, RAMP1, NRP1, CSF1R, EMILIN1, GPR61, NBR1, VDR, GPR84, TMEM219, BMAL1, IL24, FGFR3, CD3E, CD4, ITGA10, CAPRIN2, PLXNA2, GABRR3, IL18RAP,
GP9, TNFRSF1A, TNFRSF6B, PEX5L, LOXL4, GP1BA, IL2RB, TRAV27, IL36B, CXCL8, ABHD6, RNMT, CALCRL, IKBKB, EPO, ACKR1, TRDC, GABRB2, NRN1, NR1H3, HTR2C, ITGA4, AMN, IL33R, ITGB1,
BMAL2, ACVR1, GRIN3B, LEPR, CHUK, ALCAM, GRIA3, LDLR, IL36RN, P2RX6, CNIH2, ADGRV1, EBI3, TRPV3, GRIN3A, ABCG5, ABHD12, FCRL5, CACNG7, TLR4, CSF3R, MET, CD8B, HSP90AB1, BMP2,
TLR6, TGFB3, RIPK1, GPRC5D, CD79A, GABRD, CHRFAM7A, CD40, IL4, IL1R1, TSHR, CD200R1L, LTB, GABRR2, IL7R, PIGR, SMAD3, HTR1B, GRIN2A, GRIK3, IL12A, IL26, IL22, EPHB4, CHI3L1,
TRAF5, AHR, GABRA4, GRIK2, CD200R1, HTR2A, CD74, LRP2, TLR2, HJV, FSHR, DDR2, IL13, IL3RA, CD3G, TRAC, INS, IL1RAP, TAS1R3, ITGAL, GABRA2, ADCYAP1R1, IL12RB2, IFNL1, RNF31,
PLXND1, IGHM, IL13RA1, IL2RG, TNF, ITGAD, TAOK2, IL5, KLRD1, CACNG2, CHRNB1, AMHR2, LY96, ITPR3, ITGA7, DRD1, PTPRN2, B2M, EPHA2, CXCR1, FGFR4, PLXNB1, SKAP1, TRPC1, CSF2RB,
DIABLO, INSR, GRM7, CD14, IL18BP, CACNG8, CD8A, ITGAX, ITGA2B, IL7, LRP1, LTK, MPL, KCTD16, IL3, PLXNA1, ROS1, LIFR, TM7SF2, JAK1, CNIH3, BMPR1B, GHR, GRID2, GPR101,
TRIL, BIRC2, CNTFR, INSRR, GABRG1, CHRNB4, TLR10, IGHE, BIRC3, GABRR1, RARRES2, SIGIRR, ZAP70, TF, ADRB3, IL13RA2, ITGBL1, TRGC2, CHRNA3, NTRK3, TFRC, SHISA9, IL15RA, LTBR, ITGB6,
ITGB2, SACM1L, CACNG5, IL20RB, CRLF2, SYK, IL1R2, SCIMP, CXCR2, IL2, APBB1IP, MUSK, TNFSF14, EPS8, CHRNA9, LRP5, RAMP3, ITGAM, FGFR1, ITGAE, STXBP5, LYN, CCRL2, FGFR2, IL10RB,
IFNAR1, GPR63, NLGN1, OLFM2, IL12RB1, GRIK5, IL36A, ITGA5, IL6ST, ROR1, PKD1L3, VLDLR, PDGFRB, GPR37L1, IL36G, TRAF3, CHRNA6, MERTK, ACVR1C, GRIN2B, NR1H4, HTR3C, IFNLR1, NOTCH1, GPRC5B,
SHISA6, CHRNA5, LRP1B, CSF2RA, ERBB2, IL6, PTPRQ, EGFR, IL6R, GRIN2C, GFRA4, LIME1, PKD2L1, GPR62, IL31RA, GRID1, GABRB3, ERBB4, ENG, CPT1C, IFNW1, GRIA2, CHRNG, GPBAR1, FLNA,
CHRNB2, TIE1, MTNR1A, IL15, TFR2, PSG9, CMKLR1, KDR, P2RX3, ALK, TYK2, SLITRK5, NPR1, GABRQ, IL37, ITGA11, JAK2, OLR1, GABRB1, GRM1, PLXNB3, DDR1, AIP, GABRA5, CUBN,
CD79B, IRS1, IL36R, GABRG3, BMPR1A, TRAF6, NT5DC3, PTPRA, CALCR, LRP8, ARNT2, CRLF1, TREM2, GPR160, CACNG3, HTR3B, FLT3, IL27, KCTD12, HTR3D, VIPR1, CR1L, GPRC5A, ITLN1, IL10,
TRBC1, ACVRL1, IL18R1, IL18, ARNT, CACNG4, HTR3A, CD6, AXL, CHRNA7, IL1B, GPRC5C, CHRNA2, ACVR2A, CSF1, NTRK2, RAMP2, IL10RA, PTH1R, PRLR, GRIK4, PTPN6, AHRR, IL22RA1, IL22RA2,
IL11RA, CHRNE, CHRNB3, TGFBR3, THPO, SHISA8, GFRA1, GP5, GRIA4, CHRND, ROR2, LEP, IL11, GP1BB, OSMR, RYK, KLRC1, P2RX2, GABBR1, TNFRSF11B, GFRA3, KIT, ITGB4, ITGA8, TRADD,
GABRG2, GABRA3, CEACAM1, ERBB3, MST1R, FLT4, EPOR, GRIN1, MCOLN1, APP, IMPG2, GFRAL, CGA, GABBR2, IL5RA, IGF1R, GRIA1, GABRA6, PDGFRA, CD36, TNFRSF14, PLXNC1, TGFBR2, KCTD8, HTR2B,
CR2, GFRA2, ITGA2, IL23R, PTK2B, IL20RA, LTA, RXRA, TRAF2, IL34, ABCG8, GPR119, CMKLR2, IL12B, NR3C2, HTR3E, IL20, ACVR2B, TGFBR1, ADRA2A, ITGB3, HSPD1, PLXNA3, DRD2, IL23A,
CHRNA4, PTPRB, IL4R, ITGA1, CD44, GPR37, VWC2, NTRK1, KLRC2, IL19, CHRNA1, ITGB7, ITPR2, PLXDC1, VWC2L, NOTCH2, GRIN2D, NOTCH3, CD3D, TLR7, PLXNB2, FLT1, GPR156, GRIK1, ITGA9,
ADRB2, IL27RA, GPR20, MTTP, CSF2, PLXNA4, GH1, RET, ITGA6, ACVR1B, ITGB5, TRBC2, ITGB8, EPHA1, SEMA4D, TEK, HTRA2, TRGC1, IL1A, ITGAV, TRBV19, TNFRSF1B, HFE, IFNAR2, TAS1R2,
SDCBP, CHRNA10, TRAT1, CD247, TYRO3, FSHB, TGFB1, ITGA3, GABRA1, NRP2, DLG4, IL2RA, GABRP, PLA2R1

Exact source: GO:0043235
